Organism: Homo sapiens
Source: DisGeNET, all sources
Class: Disease or Syndrome

Score below 0.1, mostly text-mined (6):
IL5 CCR3 IL4 IL15 SIGLEC8 TSLP

Disease: Eosinophilic gastroenteritis
UMLS: C1262481
